Organism: Homo sapiens
Source: Harmonizome dataset GeneSigDB Published Gene Signatures
Set type: PubMedID
Association: gene-PubMedID associations by PubMedID of publication reporting gene signature
Measurement: association by data aggregation

Genes (19):
APOE, F3, CEP170, OSTF1, TIMP1, SLF1, JUN, PRR15, PELI1, ANXA1, AHNAK, ADGRG6, TXNIP, STARD4, GADD45B, ATAD2, ZC3H6, TMSB10, CLDN4

Set: 16404635-Table2
Study: PMID:16404635
Link: http://genesigdb.org/genesigdb/signaturedetail.jsp?signatureId=16404635-Table2
